Self-mutilation
Homo sapiens, Human Phenotype Ontology gene annotations

Deliberate harm to one's body resulting in tissue damage, without a conscious intent to die.

Identifier: HP:0000742
Synonyms: Deliberate self-harm; Self mutilation
Parent terms: is a Self-injurious behavior

Genes with this phenotype in their diseases (55):
- NAA10 (N-alpha-acetyltransferase 10, NatA catalytic subunit): microphthalmia, syndromic 1 (OMIM:309800)
- ATG7 (autophagy related 7): spinocerebellar ataxia, autosomal recessive 31 (OMIM:619422, 1/12)
- OPHN1 (oligophrenin 1): intellectual developmental disorder, X-linked, syndromic, Billuart type (OMIM:300486, 1/5)
- TRIO (trio Rho guanine nucleotide exchange factor): Micrognathia-recurrent infections-behavioral abnormalities-mild intellectual disability syndrome (ORPHA:476126, occasional)
- KDM6B (lysine demethylase 6B): neurodevelopmental disorder with coarse facies and mild distal skeletal abnormalities (OMIM:618505, 1/1)
- TTI1 (TELO2 interacting protein 1): neurodevelopmental disorder with microcephaly and movement abnormalities (OMIM:620445, 1/11)
- ALG13 (ALG13 UDP-N-acetylglucosaminyltransferase subunit): developmental and epileptic encephalopathy, 36 (OMIM:300884, 1/1)
- THOC2 (THO complex subunit 2): X-linked intellectual disability-short stature-overweight syndrome (ORPHA:457240, occasional)
- TREX1 (three prime repair exonuclease 1): Aicardi-Goutieres syndrome 1 (OMIM:225750, 1/1)
- ELFN1 (extracellular leucine rich repeat and fibronectin type III domain containing 1): Dursun-Ozgul neurodevelopmental syndrome (OMIM:621344, 2/2)
- HPRT1 (hypoxanthine phosphoribosyltransferase 1): Hypoxanthine guanine phosphoribosyltransferase partial deficiency (ORPHA:79233)
- CNTNAP2 (contactin associated protein 2): CNTNAP2-related developmental and epileptic encephalopathy (ORPHA:163681, occasional)
- SATB2 (SATB homeobox 2): SATB2-associated syndrome due to a chromosomal rearrangement (ORPHA:251028, occasional)
- RNU2-2 (RNA, U2 small nuclear 2): developmental and epileptic encephalopathy 119 (OMIM:621304, 1/1)
- ASPNAT (aspartate N-acetyltransferase): N-acetylaspartate deficiency (OMIM:614063)
- FLVCR1 (FLVCR choline and heme transporter 1): neurodevelopmental disorder with microcephaly, absent speech, and hypotonia (OMIM:621060, 5/26)
- RAI1 (retinoic acid induced 1): Smith-Magenis syndrome (OMIM:182290, 77/86)
- PAH (phenylalanine hydroxylase): phenylketonuria (OMIM:261600)
- EHMT1 (euchromatic histone lysine methyltransferase 1): Kleefstra syndrome 1 (OMIM:610253, 10/104)
- C12orf57 (chromosome 12 open reading frame 57): temtamy syndrome (OMIM:218340, 1/5)
- SYT1 (synaptotagmin 1): Infantile hypotonia-oculomotor anomalies-hyperkinetic movements-developmental delay syndrome (ORPHA:522077, occasional)
- BCOR (BCL6 corepressor): microphthalmia, syndromic 1 (OMIM:309800)
- HDC (histidine decarboxylase): Tourette syndrome (OMIM:137580)
- SLC6A8 (solute carrier family 6 member 8): X-linked creatine transporter deficiency (ORPHA:52503, frequent)
- MADD (MAP kinase activating death domain): deeah syndrome (OMIM:619004, 6/11); neurodevelopmental disorder with dysmorphic facies, impaired speech, and hypotonia (OMIM:619005, 1/8)
- CTNNB1 (catenin beta 1): severe intellectual disability-progressive spastic diplegia syndrome (OMIM:615075, 1/4)
- TMEM231 (transmembrane protein 231): Joubert syndrome 20 (OMIM:614970, 1/3)
- CREBBP (CREB binding lysine acetyltransferase): Rubinstein-Taybi syndrome due to CREBBP mutations (OMIM:180849)
- GRIA3 (glutamate ionotropic receptor AMPA type subunit 3): X-linked intellectual disability due to GRIA3 mutations (ORPHA:364028, occasional)
- TAF4 (TATA-box binding protein associated factor 4): intellectual developmental disorder, autosomal dominant 73 (OMIM:620450, 1/1)
- ASL (argininosuccinate lyase): Argininosuccinic aciduria (ORPHA:23, occasional)
- NTRK1 (neurotrophic receptor tyrosine kinase 1): Hereditary sensory and autonomic neuropathy type 4 (ORPHA:642, very frequent); hereditary sensory and autonomic neuropathy type 4 (OMIM:256800, 4/4)
- LARP7 (La ribonucleoprotein 7, transcriptional regulator): Alazami syndrome (ORPHA:319671, occasional)
- GRM7 (glutamate metabotropic receptor 7): neurodevelopmental disorder with seizures, hypotonia, and brain imaging abnormalities (OMIM:618922, 1/11)
- TMCO1 (transmembrane and coiled-coil domains 1): craniofacial dysmorphism, skeletal anomalies, and impaired intellectual development 1 (OMIM:213980, occasional)
- CHD7 (chromodomain helicase DNA binding protein 7): CHARGE syndrome (OMIM:214800, 1/3)
- CAMK2G (calcium/calmodulin dependent protein kinase II gamma): intellectual developmental disorder 59 (OMIM:618522, 1/1)
- MGAT2 (alpha-1,6-mannosyl-glycoprotein 2-beta-N-acetylglucosaminyltransferase): MGAT2-congenital disorder of glycosylation (OMIM:212066)
- GATAD2B (GATA zinc finger domain containing 2B): Severe intellectual disability-poor language-strabismus-grimacing face-long fingers syndrome (ORPHA:363686, occasional)
- RNU7-1 (RNA, U7 small nuclear 1): Aicardi-Goutieres syndrome 9 (OMIM:619487, 1/16)
- SLITRK1 (SLIT and NTRK like family member 1): Tourette syndrome (OMIM:137580)
- EP300 (EP300 lysine acetyltransferase): Rubinstein-Taybi syndrome due to CREBBP mutations (OMIM:180849)
- HERC2 (HECT and RLD domain containing E3 ubiquitin protein ligase 2): developmental delay with autism spectrum disorder and gait instability (OMIM:615516, 4/7)
- SLC6A17 (solute carrier family 6 member 17): Progressive essential tremor-speech impairment-facial dysmorphism-intellectual disability-abnormal behavior syndrome (ORPHA:457212, frequent); intellectual developmental disorder, autosomal recessive 48 (OMIM:616269, 3/5)
- DHCR7 (7-dehydrocholesterol reductase): Smith-Lemli-Opitz syndrome (OMIM:270400)
- SMG8 (SMG8 nonsense mediated mRNA decay factor): Alzahrani-Kuwahara syndrome (OMIM:619268, 1/9)
- INPP5E (inositol polyphosphate-5-phosphatase E): Joubert syndrome 1 (OMIM:213300)
- ADSL (adenylosuccinate lyase): adenylosuccinate lyase deficiency (OMIM:103050)
- NDE1 (nudE neurodevelopment protein 1): NDE1-related microhydranencephaly (OMIM:605013, 2/2)
- AUH (AU RNA binding methylglutaconyl-CoA hydratase): 3-methylglutaconic aciduria type 1 (OMIM:250950, 1/10)
- MYT1L (myelin transcription factor 1 like): intellectual developmental disorder, autosomal dominant 39 (OMIM:616521, 1/9)
- DPYD (dihydropyrimidine dehydrogenase): 1p21.3 microdeletion syndrome (ORPHA:293948, occasional)
- CLTCL1 (clathrin heavy chain like 1): Congenital insensitivity to pain with severe intellectual disability (ORPHA:453510, frequent)
- H4C5 (H4 clustered histone 5): Tessadori-Van Haaften neurodevelopmental syndrome 3 (OMIM:619950, 1/17)
- WDR62 (WD repeat domain 62): microcephaly 2, primary, autosomal recessive, with or without cortical malformations (OMIM:604317, 1/9)
